Organism: Homo sapiens
Source: miEAA, miRBase Cluster precursor

microRNAs (2):
hsa-mir-6852, hsa-mir-6853

microRNA set: chr9 35710676 35732995
